Regulator: Rfx3 (regulatory factor X, 3 (influences HLA class II expression))
Species: Mus musculus
Database: RegNetwork

Targets (2):
Gps2, Sox2
